membrane fission
Sus scrofa, Gene Ontology annotations

A process that is carried out at the cellular level which results in the separation of a single continuous membrane into two membranes.

Identifier: GO:0090148
Synonyms: membrane scission
Parent terms: is a membrane organization
Child terms with annotated genes: mitochondrial membrane fission (2); vesicle scission (2)
Aspect: biological process
Evidence codes: IBA biological aspect of ancestor; IEA electronic annotation; ISS sequence or structural similarity

Genes annotated directly (5):
- CHMP2A (charged multivesicular body protein 2A): involved in, IEA
- SH3GLB1 (SH3 domain containing GRB2 like, endophilin B1): involved in, IEA
- SPAST (spastin): involved in, IEA; ISS
- TMCC1 (transmembrane and coiled-coil domain family 1): involved in, IBA; IEA
- VPS4A (vacuolar protein sorting 4 homolog A): involved in, IEA

Further genes annotated to more specific terms (4):
- FGD4 (FYVE, RhoGEF and PH domain containing 4)
- SLC25A46 (solute carrier family 25 member 46)
- DNM1 (dynamin 1)
- DNM2 (dynamin 2)
